# regulation of SMAD protein signal transduction

Organism: Gallus gallus
Source: Gene Ontology annotations
Aspect: biological process
Evidence codes: ISA sequence alignment

Any process that modulates the rate, frequency or extent of SMAD protein signal transduction.

Genes annotated directly (1):
- TGFB2 (transforming growth factor beta 2): involved in, ISA PMID:10401723

Further genes annotated to more specific terms (22):
BMPR1A BMPR2 BMP10 GDF11 BMP6 CRKL DAB2 GDF5 BMP4 OVOL3 BMP5 BMP7 CILP GDF6 INHBA GREM1 SMAD6 ATOH8 ATVR1 VEPH1 NOG LDLRAD4

Identifier: GO:0060390
Parent terms: is a regulation of intracellular signal transduction
Regulates: regulates SMAD protein signal transduction
Child terms with annotated genes: positive regulation of SMAD protein signal transduction (15); negative regulation of SMAD protein signal transduction (8)
